moderate multiminicore disease with hand involvement
Homo sapiens, GenCC gene-disease validity submissions

Identifier: MONDO:0015793

Genes (1):
- RYR1 (ryanodine receptor 1): supportive (autosomal dominant, Orphanet) PMID:12112081 PMID:20301467
